Organism: Mus musculus
Source: Enrichr library MGI Mammalian Phenotype 2017
Set type: genes associated with a phenotype

Genes (11):
- PTPRVP
- Sptbn1 (spectrin beta, non-erythrocytic 1)
- Inha (inhibin alpha)
- Men1 (multiple endocrine neoplasia 1)
- Cdkn2c (cyclin dependent kinase inhibitor 2C)
- Aqp8 (aquaporin 8)
- Fmr1 (fragile X messenger ribonucleoprotein 1)
- Lgr4 (leucine-rich repeat-containing G protein-coupled receptor 4)
- Adgrg2 (adhesion G protein-coupled receptor G2)
- Lasp1 (LIM and SH3 protein 1)
- Kdm4d (lysine (K)-specific demethylase 4D)

Set: MP:0001148 enlarged testis
